# ZNF749 (zinc finger protein 749)

Organism: Homo sapiens
Source: ChEA3 tissue library, upper GI
Content: genes co-expressed with the factor in samples of this tissue

Co-expressed genes (300):
UBE2CP1, RP11-161H23.10, PPP1R8P1, RPS2P39, DIRC1, IL12A, AC004754.3, MCRIP2P1, MKRN5P, CXXC1P1, RPL29P3, OR1J1, RPL36AP13, TMEM177, FGF20, PABPC1P4, ARL8B, ZNF805, NIPA1, SYT10, ZNF680, RP11-334L9.1, ZNF20, RPS2P6, MTND4P13,
FZD3, SUCLG2P2, METTL18, NYNRIN, RP11-267M23.6, RP11-476B13.2, TNFRSF6B, GYPE, CXXC1, AC005300.5, RP11-308D16.2, ZNF547, PNMA6A, CIROZ, RPS14P8, KLKP1, ATP5MC2P1, NUDT15, CATSPERQ, STS, ANKRD26P3, ZNF98, PRTG, MSL3B, RPL7AP71,
KCNA3, CHRNB1, WWOX, QPCT, HOXA4, RP6-159A1.2, TSSK3, GAPDHP64, SLC10A4, RP11-364B14.3, MAD1L1, CRAT, TFPI2, WEE1, RNF145, MARCHF1, RP11-766F14.2, ACTL6B, RPL5P12, NCDN, AC069257.6, WASH4P, LAMC3, ADAMTS7, UTP20,
ZSWIM5, GPKOW, ERC1, TNFSF4, POPDC2, ZFP2, UBE2SP2, ZNF717, CSF1, PRKD1, ATP23, ZNF501, RPSAP52, SLC35G2, CHCHD4, APC2, GANC, GVQW1, PCDHA12, ABCG5, TTC9B, TZMP1, RP11-366L18.1, AGPAT3, RP11-133K1.1,
SLC35H1, SNRPGP15, RP6-218J18.2, RP11-163O19.16, SRRM3, RP11-1099M24.8, FRG1HP, TMEM106C, PTPN2, GAD1, MPP3, TEAD3, PACRGL, GSPT2, SEL1L2, MORF4L1, IQSEC2, NTHL1, HSPBP1, SNRNP48, PLEKHG4B, FCF1P6, RILP, BDP1, RP11-170M17.2,
DNA2, MAPK6P2, BCL2L14, AC005722.4, AC016909.2, INTS14, PNMA1, RPL30P15, CCNK, RP5-1065J22.2, B4GALNT4, PSMF1, GRK5, EBF1, CMKLR1, TMEM117, CLCC1, DDX18P1, RPS6KL1, RPL7AP26, RPS15AP1, GOT1L1, RIMS3, PTCD3, NIPA2,
AP000857.2, KLHL9, SNHG28, PPT2, TMEM9B, RP11-160H12.3, FOXL2, RP3-432I18.1, RP3-477M7.5, CALB1, RPL26P31, RPL23AP19, RPL7P53, VN2R3P, BRI3BPP1, TMEM256-PLSCR3, SETP17, RIMS1, PRH1-PRR4, RP3-425C14.6, C1GALT1C1, KRCC1, EIF4A3, KCNQ5, NIFKP1,
OR7E129P, IL7, NAV2, CTC-232P5.4, TP53I11, AP3M1, RP11-432M8.18, PDSS1, RP11-7F18.1, TMEM255A, RP11-553N16.1, CEBPG, SLC33A1, ZNF345, ADGRG6, ZBTB41, UBE3AP2, RPS4XP19, SNX25, NMNAT2, RP11-313M3.1, TEX15, KIF26A, PLGLB1, RP11-848P1.9,
NDUFS6, ABITRAM, SYNGR1, AKAP10, CFAP20, UQCC6, PCGF3, CYP3A4, DCPS, RP11-390M11.1, RPS15AP3, NEU1, TLCD4-RWDD3, RPS2P1, NKIRAS1, RP11-544M22.13, ITGB3BP, FGFR2, LA16C-3G11.7, RUSC1, APBA2, AACSP1, PARD6A, C11orf24, TSTD2,
CFL1, HDAC7, DGKK, MUC12, BCL2L13, R3HCC1, MMP7, RP11-405L18.4, MLC1, ERCC6L2, TEKT2, RD3, CUL1, SLC38A12, RP11-436H11.1, GALT, OR7E121P, IMP4, GUCY1A2, CTD-2514C3.1, VDAC3, IAPP, MTCO3P13, RP11-480N24.4, RP11-345J4.5,
NSUN5, SORD2P, RABEP1, PCGF6, ITPA, LENG1, CTSO, ANKRD53, FANCE, ZDHHC11B, CFAP119, MACIR, HENMT1, AC104451.2, DNAAF9, SLC35B4, ASB14, DIS3L, RPL7P11, PLEKHA2, RALB, CTD-2616J11.11, GORAB, STT3A, HMGB1P1,
UQCC1, CLDN22, DPM2, VSNL1, GJA5, KLHDC4, RPL21P111, FZD10, MARVELD1, YPEL4, NBR2, PLD2, CDKN2D, TREX1, MRPS27, RPL24P4, MED21, MPHOSPH9, MMGT1, CH17-264B6.3, LYL1, ZNF684, IFT140, WDR3, ARMCX5
